# protein localization to nuclear envelope

Organism: Homo sapiens
Source: Harmonizome dataset GO Biological Process Annotations 2025
Set type: biological process
Association: gene-biological process associations from curated gene annotations
Measurement: association by literature curation

A process in which a protein is transported to, or maintained at, a location within a nuclear envelope. (Gene Ontology, GO_0090435)

Genes (11):
INTS13, NUP155, PLK1, LMNB2, LMNA, TOR1AIP2, TMEM147, NUTF2, NUP54, LMNB1, TMEM201

Link: http://amigo.geneontology.org/amigo/term/GO:0090435
